antennal lobe glomerulus DM3
Drosophila melanogaster, FlyBase phenotype annotations (phenotypic class, or the anatomical structure affected)

Dorso-medial glomerulus of the adult antennal lobe. It lies dorsal to glomerulus DM2 and medial to glomerulus DL5.

Identifier: FBbt:00003972
Synonyms: antennal glomerulus DM3
Parent terms: is a adult olfactory antennal lobe glomerulus

Genes whose perturbation gives this phenotype (2):
- dock (dreadlocks): dock<04723> PMID:12588847
- mam (mastermind): mam<k1514> PMID:17220884
